PD091255
Homo sapiens, Probes & Drugs

Targets (4):
- OPRD1 (opioid receptor delta 1): cellular pActivity 5.78
- OPRM1 (opioid receptor mu 1): cellular pActivity 6.78
- OPRL1 (opioid related nociceptin receptor 1): cellular pActivity 9.15
- OPRK1 (opioid receptor kappa 1): cellular pActivity 7.27
